Organism: Homo sapiens
Source: Enrichr library Azimuth 2023
Set type: marker genes of a cell type
Resource: https://azimuth.hubmapconsortium.org/

Genes (9):
APOE, CDH19, CYP17A1, DHCR24, DLK1, FOXD3, MPZ, PLP1, SOX10

Gene list: Fetal Development-L2-Adrenal-Schwann Cells
